Disease: primary hyperoxaluria type 2
Species: Xenopus tropicalis
Database: Alliance of Genome Resources disease annotations
Description: A primary hyperoxaluria characterized by elevated urinary excretion of oxalate and L-glycerate, recurrent nephrolithiasis and nephrocalcinosis, and end-stage renal disease that has material basis in homozygous or compound heterozygous mutation in the GRHPR gene on chromosome 9p13.2.
Identifier: DOID:0111671
Synonyms: D-glycerate dehydrogenase deficiency; glyceric aciduria; glyoxylate reductase-hydroxypyruvate reductase deficiency; HP2; L-glyceric aciduria; oxalosis 2
Parent terms: is a primary hyperoxaluria
Evidence codes: IEA electronic annotation

Associated genes (2):
- grhpr (glyoxylate reductase/hydroxypyruvate reductase, gene 1): implicated via orthology, IEA based on GRHPR (Hsa), Grhpr (Mmu)
- grhpr.2 (glyoxylate reductase/hydroxypyruvate reductase, gene 2): implicated via orthology, IEA based on GRHPR (Hsa), Grhpr (Mmu)
